Organism: Homo sapiens
Source: Harmonizome dataset GO Biological Process Annotations 2015
Set type: biological process

Genes (19):
SYCP2, TRIP13, SYCE3, TEX11, TEX15, CPEB1, TEX12, SYCE1, HSPA2, HORMAD1, STAG3, P3H4, SYCE2, SYDE1, BAG6, UBE2B, MLH3, SYCP1, SYCE1L

Gene list: synaptonemal complex organization
A process that is carried out at the cellular level which results in the assembly, arrangement of constituent parts, or disassembly of a synaptonemal complex. A synaptonemal complex is a proteinaceous scaffold formed between homologous chromosomes during meiosis. (Gene Ontology, GO_0070193)
Link: http://amigo.geneontology.org/amigo/term/GO:0070193
